# Adult diarrheal rotavirus strain J19 NSP1

Organism: Homo sapiens
Source: Enrichr library Virus-Host PPI P-HIPSTer 2020
Set type: human proteins that interact, or are predicted to interact, with a virus or viral protein
Resource: http://phipster.org/

Genes (102):
- MSN (moesin)
- ARRB2 (arrestin beta 2)
- TARS1 (threonyl-tRNA synthetase 1)
- RRS1 (regulator of ribosome synthesis 1)
- HSP90AA1 (heat shock protein 90 alpha family class A member 1)
- SIRT1 (sirtuin 1)
- CDK2 (cyclin dependent kinase 2)
- EGFR (epidermal growth factor receptor)
- EZR (ezrin)
- B2M (beta-2-microglobulin)
- BMPR1B (bone morphogenetic protein receptor type 1B)
- ITGA4 (integrin subunit alpha 4)
- HSPA4 (heat shock protein family A (Hsp70) member 4)
- UBC (ubiquitin C)
- STAT1 (signal transducer and activator of transcription 1)
- STAT3 (signal transducer and activator of transcription 3)
- RERE (arginine-glutamic acid dipeptide repeats)
- APOE (apolipoprotein E)
- SRC (SRC proto-oncogene, non-receptor tyrosine kinase)
- UBD (ubiquitin like modifier D)
- SYNJ1 (synaptojanin 1)
- YWHAZ (tyrosine 3-monooxygenase/tryptophan 5-monooxygenase activation protein zeta)
- HSPA5 (heat shock protein family A (Hsp70) member 5)
- WASF1 (WASP family member 1)
- SRPK2 (SRSF protein kinase 2)
- FOXO1 (forkhead box O1)
- DYRK1B (dual specificity tyrosine phosphorylation regulated kinase 1B)
- PPFIA4 (PPFI scaffold protein A4)
- LILRB2 (leukocyte immunoglobulin like receptor B2)
- FASLG (Fas ligand)
- SQSTM1 (sequestosome 1)
- DHX9 (DExH-box helicase 9)
- YLPM1 (YLP motif containing 1)
- PALLD (palladin, cytoskeletal associated protein)
- PML (PML nuclear body scaffold)
- VCP (valosin containing protein)
- CD2 (CD2 molecule)
- ITCH (itchy E3 ubiquitin protein ligase)
- CUL3 (cullin 3)
- KMT2B (lysine methyltransferase 2B)
- VPREB3 (V-set pre-B cell surrogate light chain 3)
- SYNJ2 (synaptojanin 2)
- FOXO4 (forkhead box O4)
- GPA33 (glycoprotein A33)
- KMT5C (lysine methyltransferase 5C)
- TP53 (tumor protein p53)
- IRS4 (insulin receptor substrate 4)
- DOCK1 (dedicator of cytokinesis 1)
- ELAVL1 (ELAV like RNA binding protein 1)
- ARHGEF4 (Rho guanine nucleotide exchange factor 4)
- DAAM1 (dishevelled associated activator of morphogenesis 1)
- DTX1 (deltex E3 ubiquitin ligase 1)
- BRD4 (bromodomain containing 4)
- GRB2 (growth factor receptor bound protein 2)
- PDE4D (phosphodiesterase 4D)
- ENAH (ENAH actin regulator)
- VARS1 (valyl-tRNA synthetase 1)
- CD8B (CD8 subunit beta)
- KDM6B (lysine demethylase 6B)
- PFAS (phosphoribosylformylglycinamidine synthase)
- HSPA8 (heat shock protein family A (Hsp70) member 8)
- DIDO1 (death inducer-obliterator 1)
- CSNK2A1 (casein kinase 2 alpha 1)
- BAG3 (BAG cochaperone 3)
- PRKRA (protein activator of interferon induced protein kinase EIF2AK2)
- FN1 (fibronectin 1)
- DIAPH1 (diaphanous related formin 1)
- MRPL44 (mitochondrial ribosomal protein L44)
- CD8A (CD8 subunit alpha)
- WAS (WASP actin nucleation promoting factor)
- HTT (huntingtin)
- ESR1 (estrogen receptor 1)
- FOXC1 (forkhead box C1)
- SUMO2 (small ubiquitin like modifier 2)
- ILF3 (interleukin enhancer binding factor 3)
- MAP3K4 (mitogen-activated protein kinase kinase kinase 4)
- CCNT1 (cyclin T1)
- SF3B2 (splicing factor 3b subunit 2)
- EVL (Enah/Vasp-like)
- EP400 (E1A binding protein p400)
- FNBP4 (formin binding protein 4)
- EP300 (EP300 lysine acetyltransferase)
- YWHAQ (tyrosine 3-monooxygenase/tryptophan 5-monooxygenase activation protein theta)
- HSP90AB1 (heat shock protein 90 alpha family class B member 1)
- APP (amyloid beta precursor protein)
- IRS2 (insulin receptor substrate 2)
- TUBB (tubulin beta class I)
- VCPIP1 (valosin containing protein interacting protein 1)
- CDK12 (cyclin dependent kinase 12)
- PLS3 (plastin 3)
- ATM (ATM serine/threonine kinase)
- PSMD1 (proteasome 26S subunit, non-ATPase 1)
- FBXO11 (F-box protein 11)
- FMNL1 (formin like 1)
- MEX3C (mex-3 RNA binding family member C)
- SRRM1 (serine and arginine repetitive matrix 1)
- ARHGEF11 (Rho guanine nucleotide exchange factor 11)
- CTNNB1 (catenin beta 1)
- MXRA8 (matrix remodeling associated 8)
- SHANK3 (SH3 and multiple ankyrin repeat domains 3)
- SKIL (SKI like proto-oncogene)
- BAG6 (BAG cochaperone 6)
